# convergent extension

Organism: Bos taurus
Source: Gene Ontology annotations
Aspect: biological process
Evidence codes: IBA biological aspect of ancestor; IEA electronic annotation

The morphogenetic process in which an epithelium narrows along one axis and lengthens in a perpendicular axis.

Genes annotated directly (2):
- NKD1 (NKD inhibitor of WNT signaling pathway 1): involved in, IEA
- NPHP3 (nephrocystin 3): involved in, IBA

Further genes annotated to more specific terms (1):
MESP1

Identifier: GO:0060026
Parent terms: is a morphogenesis of an epithelium
Child terms with annotated genes: convergent extension involved in gastrulation (1); convergent extension involved in organogenesis (1)
